# 500 genes down-regulated by MERS-CoV in Calu-3 cells from GSE122876

Organism: Homo sapiens
Source: Enrichr library COVID-19 Related Gene Sets 2021
Set type: gene sets from coronavirus studies: infection signatures, host interactors and screen hits
Resource: https://maayanlab.cloud/covid19/

Genes (480):
RRM2, MARCKSL1, CCNB2, IDH1, SNRPD1, SF3B6, CLTA, UPK1B, DYNC2LI1, TYMS, PCSK9, SNRPF, RBBP7, RPL30, COX7C, SPAG7, NIPSNAP1, UBE2A, DPYSL2, ADGRF1, MRPS6, GNS, P4HA2, COX7B, G6PD,
CYSTM1, SEZ6L2, RPL7A, ADH5, LDHB, DSE, DHPS, EIF3H, HPRT1, HSDL2, XRCC6, CIMIP2A, AKR1C3, EIF4EBP2, S100A13, LCN2, CAPG, CENPF, COA3, TMSB10, ANP32B, LASP1, MGST3, EHD2, PTTG1IP,
ERGIC3, ECHS1, DNAJA1, CALM2, PARK7, BRK1, EIF3K, NDUFB1, ERAP2, SYPL1, UQCRH, TPM4, MRPL52, SHISA2, CTSH, HMMR, MLF1, HMGN5, BCKDHA, IMP3, COX5B, ODAM, ACAT1, OSMR, FDPS,
NEK2, OCIAD1, FAM162A, DSTN, NHERF1, SLC25A23, APEX1, RPL11, SERPINA3, TMEM14B, DYNLRB1, CKS2, NQO1, CETN3, PRPS2, NDUFB3, LAPTM4A, LMAN1, APLP2, ZNHIT1, ACTB, NUCLEOLIN, VBP1, FUBP1, IKBIP,
MYCBP, NUF2, GPX2, THRA, CHCHD2, NDUFA11, HSD17B4, SLC39A6, ITGB3BP, RSU1, CSN3, MIF, TPM1, NSA2, DUT, ADI1, CYBA, SAP18, DPM1, GJB1, KIFC1, HADHA, VGLL1, HSP90AA1, SLPI,
ALDH7A1, HADHB, RNF128, MRFAP1, NUP37, PCYOX1, SLC20A2, HNMT, GSR, NASP, LSM5, DCTN6, NPC2, NIT2, RPL18, UBE2C, GDI2, ATP1B3, GLB1, PFDN6, PAICS, SFT2D1, NDUFC2, OAZ2, MPLKIP,
ZDHHC20, HACD3, CRTAP, SMIM22, S100A10, NUDT21, STC1, MRPL13, BRCC3, PGK1, NDUFB5, GABRP, BLVRB, B2M, CREG1, RNASEK, TFPI, CHEK1, SPINT1, CLU, LGALS1, SERPINB6, PRSS1, BLVRA, NDUFA10,
ALDH2, ENY2, GLO1, SRP9, CD59, SLC41A3, TP53, UFC1, PFKP, PTMS, OAT, VSIG1, GOLIM4, ANP32A, PAFAH1B3, SSBP1, ACTG1, SH3BGRL, RPL31, COX6B1, NSMCE1, VCL, UXT, SRI, DLGAP5,
GALNT3, NDUFA1, HINT1, GPRC5A, SKA2, LIPA, COX6A1, SEMA4B, ACAT2, KLHDC3, PAM, KYAT3, UQCRB, RACK1, CD24, TACSTD2, HSD17B11, SPC25, MSH2, LACTB2, PRR11, PLP2, EBP, GINM1, NDUFB11,
INCENP, TMEM97, SDHC, HMGB2, RPA3, FCF1, ITM2C, COX8A, THOC7, S100A14, CPT1A, NMI, RPS5, IDH2, TESC, TPM2, EBPL, RTN3, ARPC3, SUMO2, ANP32E, PLOD2, MACF1, GSTK1, SLC1A1,
TMEM123, CYP51A1, CAV1, RHOA, GPR160, ZDHHC12, ITGB6, PRSS8, TUBB4B, RPS24, SNRPD3, CLDN2, ITM2B, PTGR1, CD63, TUBA1C, AP2S1, MGST1, CNPY3, RPS21, DBI, PRR15L, TFPI2, PTTG1, YWHAQ,
ASAH1, KRT18, RAB11A, VAT1, POLR2L, SLBP, CAPZA1, AURKA, SYAP1, CDCA3, DYNLT1, NDUFS5, FXYD3, AKR1B10, RFC2, MYL12B, DHCR24, KRT19, PRTFDC1, APP, NRM, CD74, FIS1, IGFBP3, CIB1,
SFN, HIGD2A, SEC11A, APOL1, RNASEH2A, RPL39, CTSL, DYNLL1, IFI30, CDC45, SORD, CLDN1, AHSA1, TMPO, CLIC1, F11R, DHFR, BLOC1S1, PSAT1, SLC39A10, S100P, CSTB, GAPDH, HIBCH, TERF1,
HMGB3, CD44, BPNT1, NDC80, TMBIM6, LRP11, EMP1, ABHD14B, PGRMC1, LTA4H, HSPE1, DDTL, TMEM141, TIMP2, FDCSP, PPIA, DYNLT3, CTSA, MRPL30, RARRES1, NDUFB6, MMP7, TSPAN8, PRDX3, RPL14,
COX6C, PDCD10, CEP55, SNRPE, METAP2, SOD1, VKORC1, MSMO1, C1D, XTBD1, PTGES3, CD99, SMC1A, ASF1B, COA4, PRIM1, CBX3, KIAA1143, MYADM, PTGR2, TNNC1, LXN, EID1, GTSE1, CAT,
ARPC5, NONO, CA9, SPAG16, AKR1A1, B4GALT4, RPL32, NHP2, NDRG1, CENPK, ELOVL5, MRPL11, TOP2A, ROMO1, PRDX1, BNIP3L, TMEM230, S100A6, CAPS, HMGN1, HEXB, FGFBP1, JUP, SRP14, RPS27L,
STMN1, LYZ, FTH1, TUBB, PRDX6, FABP5, PSME1, CCNA2, NPNT, MANSC1, SEL1L3, ANXA4, GSTP1, KIF20A, AURKB, CENPU, TNFRSF21, TGM2, COPS5, CALB2, HLA-A, HSD17B12, CRYZ, HAT1, PRR15,
CACYBP, BNIP3, SRSF3, HLA-B, PHGDH, FAM107B, CDK1, SH3BGRL3, TMEM50A, PHYH, CCDC34, CHCHD3, ESD, NDUFB4, HLA-C, SUB1, SRSF2, CCT8, CEBPZOS, CDKN3, CALCOCO2, ATP6AP2, MAGED2, SPCS1, TSPAN6,
TIMP1, P4HA1, PRSS12, UBALD2, SAP30, PROM1, MALL, TSPO, CDH1, DDR1, RAC1, CORO1B, PYGL, RAB25, ANXA10, UBE2T, PSMB2, GRN, IGBP1, PEBP1, TOMM6, FUS, DAD1, IDH3G, SPINT2,
TUBA1B, FAM111B, EMP2, TALDO1, ANXA2

Study: GSE122876
